# ZNF441 (zinc finger protein 441)

Organism: Homo sapiens
Source: ChEA3 tissue library, urinary
Content: genes co-expressed with the factor in samples of this tissue

Co-expressed genes (300):
ZNF280D, ZNF44, RP11-453N18.1, TBCK, TIGD1, ZNF141, ZNF480, ZNF564, NAALADL2, RNASEL, PGBD2, ZNF493, KANSL1L, TRIM4, TECRL, B4GALNT2, BAZ2B, ZNF717, ALPK1, ADAM32, FER, ZDHHC15, ZNF808, ZNF124, CCDC83,
TEX9, ZNF611, SCAF11, AC000367.1, FBXL4, NXNL2, CTD-2554C21.2, TRAPPC3L, CHD9, DNAJB14, TFPI, ZNF160, LPP, RP11-9J18.1, ZNF37A, BLTP1, TMEM106B, ADGB, EFCAB6, ZNF91, MLH3, CC2D2A, POU5F2, SPTLC3, ANKRD20A19P,
IGFL4, TPH2, ZNF252P, AMN1, TMC2, SZT2, RSPRY1, TET2, NOTCH2NLA, PFN1P2, FRK, ZNF83, DYNAP, ZNF571, PATJ, RP11-484L7.2, ZNF433, RP11-749H20.3, EFHC1, CYP46A1, SNX13, GCSAML, SULT1C5P, TRIP11, DDHD1,
PLEKHA5, CCDC169, GGNBP1, WDFY3, INTU, EFCAB3, TBL1XR1, MAPK10, PPIP5K2, SPATA6L, AP002962.1, NEGR1, RP11-47I22.4, CFAP69, RPS4XP5, SETMAR, ZNF292, CCDC30, RCOR3, CEP162, FNTA, POC1B, VPS13C, FBXO15, RP11-1023L17.1,
TOGARAM1, ARHGAP15, ZNF33A, PIK3C3, ABCA9, DTWD1, ZNF736, CCDC148, RP5-1021I20.4, ERVW-1, ZSCAN30, SECISBP2L, MECOM, LHFPL5, ZBTB37, DNAJC10, RP11-15J10.8, IQCF3, PCMTD1, FRYL, EPPIN, USP34, RP11-536C10.3, FPGT-TNNI3K, CCDC171,
PATE4, SPATA17, ZNF585A, FAM227B, CCDC144A, SPG11, VNN3P, ARHGAP28, PRDM7, ABCC9, SHC4, SPATA7, KRT17P7, LNPEP, CCSER1, VPS13B, MBD5, ZNF43, PUS7L, ZNF836, TEX35, FBXO25, AKR1B15, FAM47E, ASTN2,
AC073333.1, ZNF254, STAM2, TMEM184C, ZNF528, TBC1D5, ZNF33B, PRDM5, AL023806.1, ZNF197, VPS8, RP11-568K15.1, SOS1, ZNF780A, LCLAT1, SLFN12L, RP1-76C18.1, INSL4, ZC3H11D, UGGT2, LCN15, POFUT3, SHISA9, SPEF2, KCNV1,
SKINT1L, ARMCX4, ZNF708, ARHGEF9, SCART1, NOPCHAP1, ZNF471, GSTO2, KLHL24, GOLGB1, RP11-203I2.2, PDE4DIP, UTS2B, FSIP2, CENPC, HLA-L, RPL7L1P10, MMAA, OR7A19P, RP11-255H23.2, TTC34, HLA-DQA1, FMO5, LONP2, FAM228B,
SDCCAG8, ZNF700, MCTP2, KRABD5, USF3, RUFY2, COG6, CTD-2311M21.2, ZNF69, ATP9B, GCC2, ZPBP2, CDKL3, MCFD2, ZNF799, SPAG16, ZNF439, ODF2L, KYNU, CHRM5, ASB4, NBEAL1, SLC35A5, ZMYM2, TPRXL,
CMYA5, AKAP19, APOL4, DNAH6, CCDC90B, POGLUT1, ZNF670-ZNF695, AKAP9, KCTD18, RGSL1, SRD5A1, CYB5R4, STON2, MKLN1, CBR4, GVQW1, FGF13, ZNF555, OR7A5, GOLGA2P5, ZNF562, SHOC1, KLF8, HYDIN, ZFYVE16,
RSRP1, BMPR2, ATF7IP, GADL1, TCAF2, KIAA0825, LPAR6, ATE1, FAM241A, AC026348.1, REL, MAGI2, RP5-1063M23.3, ZNF442, AFF1, TPM3P9, STK33, ELK4, RP11-646I6.3, RP11-176H8.1, RP11-455G16.1, NAPG, SNX14, TCAIM, RP11-705C15.2,
PPP4R3B, CFAP44, ZBTB41, CAPS2, NPAP1, ZNF776, ALG11, MTCYBP14, FCRL5, PTPN13, MTHFD2L, AC008072.1, AC009060.1, ZNF880, SLC35F5, CCDC122, RPAP2, RP11-420A21.1, ZNF846, ZDHHC21, RP11-488L18.4, C4BPB, HTRA4, ZBED5, FABP2
